Organism: Candida parapsilosis CDC317
Source: Gene Ontology annotations
Aspect: molecular function
Evidence codes: IEA electronic annotation

Genes annotated directly (2):
- CPAR2_204310 (translation initiation factor 6): enables, IEA
- MRS7 (Mrs7p): enables, IEA

GO term: ribosome binding
Binding to a ribosome.
Identifier: GO:0043022
Parent terms: is a ribonucleoprotein complex binding
